Compound: Ethaselen
Species: Homo sapiens
Database: Probes & Drugs

Targets (4):
- TXNRD3 (thioredoxin reductase 3): cellular pActivity 5.3
- TXNRD2 (thioredoxin reductase 2): cellular pActivity 5.3
- TXNRD1 (thioredoxin reductase 1): biochemical pActivity 5.84
- TRXB: biochemical pActivity 6.5
